Organism: Rattus norvegicus
Source: Reactome, Enrichment Map gene sets
Note: members projected from human orthologs

Genes (49):
Rfc3 Pif1 Chtf8 Lig1 Chtf18 Ten1 Pold2 Rpa3 Pola1 Rpa2 Dscc1 Fen1 Pold3 Tert Shq1 Rfc1 Terf1 Tinf2 Rfc2 Terf2ip Gar1 Ppp6c Prim2 Ccna2 Nop10
Ppp6r3 Pcna Dna2 Pola2 Blm Pot1 Prim1 Rpa1 Pold1 Pold4 Stn1 Ccna1 Rfc4 Cdk2 Terf2 Rtel1 Nhp2 Rfc5 Acd Wrn Dkc1 Ctc1 Ankrd28 Wrap53

Pathway: Telomere Maintenance
Identifier: R-RNO-157579.1
